Organism: Homo sapiens
Source: Harmonizome dataset GeneSigDB Published Gene Signatures
Set type: PubMedID
Association: gene-PubMedID associations by PubMedID of publication reporting gene signature
Measurement: association by data aggregation

Genes (57):
ACADSB, ACTL6A, ACTR3, ARL4C, BCL2, BIRC5, BUB1, CCNA2, CDC25B, CFB, CIAO1, CKS1B, CNTD1, CXCL14, DEPDC1B, EMC8, ESR1, EXT1, FEN1, GART, GATA3, GGH, GSTM3, ITGBL1, ITPR3,
JPT1, KIFC1, LRP8, MIS18A, MPL, MS4A7, NCAPD2, NCAPH, NUP205, PCM1, PGK1, PIR, PLIN2, PLOD3, PRDX4, PTDSS1, PTGER3, PTTG1, RRM2, SCUBE2, SLC7A5, TFDP1, TLE1, TRIP13, TROAP,
TXNRD1, UBQLN1, USP6NL, VAV3, YWHAG, ZBTB4, ZDHHC13

Set: 17883867-Table3
Study: PMID:17883867
Link: http://genesigdb.org/genesigdb/signaturedetail.jsp?signatureId=17883867-Table3
